miR-25-3p/32-5p/92-3p/363-3p/367-3p (seed AUUGCAC)
Homo sapiens, TargetScanHuman 8.0

Members: hsa-miR-25-3p CAUUGCACUUGUCUCGGUCUGA; hsa-miR-32-5p UAUUGCACAUUACUAAGUUGCA; hsa-miR-363-3p AAUUGCACGGUAUCCAUCUGUA; hsa-miR-367-3p AAUUGCACUUUAGCAAUGGUGA; hsa-miR-92a-3p UAUUGCACUUGUCCCGGCCUGU; hsa-miR-92b-3p UAUUGCACUCGUCCCGGCCUCC

Method: default predictions from seed matches in 3' UTRs; a lower score predicts stronger repression

Cumulative weighted context++ score -0.4 or lower (172):
AARS1, ACTC1, ADCY3, ADRB1, AIDA, ALKAL2, ANKIB1, ANP32E, APPL1, ARMC1, ARRDC3, ASPH, ASPN, ATXN3, B3GALT2, BCAT2, BLTP1, BTG2, BTLA, C21orf91, CALN1, CAMK2A, CBLN4, CCNC, CD69,
CDCA7L, CDKN1C, CEP41, CHCHD10, CHST1, CHST7, CIC, CLDN11, CNEP1R1, CNIH1, CPEB3, DCAF6, DKK3, DNAJB9, DNAJC30, DPY30, DSCAML1, DUS2, DUSP10, DUSP5, EFR3A, EIF4G2, EPB41L4A-AS2, ERGIC2, ESRP1,
EVX2, FAM133B, FAM135A, FAM20C, FAR1, FBXW7, FHL2, FMR1, FNIP1, FOXN2, FXR1, FZD10, G3BP2, GLRA1, GNAQ, GOLGA4, GPR180, GRAMD2B, GRHL1, GRIA1, HAND1, HAND2, HERPUD2, HIPK3, IDH1,
ITGA5, ITGAV, ITPRID2, JOSD1, KALRN, KAT2B, KIFBP, KLF2, KLF4, KLHL14, KLHL15, LHFPL2, LMBR1L, MAN2A1, MAP2K4, MARCHF4, MCOLN2, MIA3, MMD, MOAP1, MOCS2, MORC3, MPP1, MTMR9, MYO1B,
NECAP1, NEFH, NEFM, NFIA, NFIB, NFIX, NKX2-3, NOVA1, NSF, NUP43, OAZ3, P3H3, PAX9, PCOLCE2, PDE10A, PIK3R3, PKDCC, PLEKHA1, PLEKHB2, PPCS, PPP1R37, PTAR1, PTGER4, RAB23, RAP1B,
RBM47, REV3L, REXO1, RGS3, RHPN2, RIC1, RNF141, RNF180, RNF38, RNF4, RPL15, RSBN1, SCRG1, SERTAD3, SHOX, SLC12A5, SLC17A6, SLC25A32, SNAPC1, SNN, SOSTDC1, SOX4, SPRYD4, SRPRA, TACC2,
TAFA1, TAGAP, TCF21, TEAD1, TECPR2, TEF, TENT4A, TGIF1, TMEM143, TMEM229A, TMF1, TOB1, UBE2Z, UBXN4, UGP2, USP28, USP45, WASL, WWP2, ZFYVE21, ZNF287, ZNF804A

Score from -0.4 to -0.2 (343):
PEX5L, ATP8B1, DMP1, PDXDC1, SESN3, SOX11, KMT5B, KLHL31, SLC2A14, DDHD2, PER2, FMN2, HMX3, TCF4, DTX2, CDK5R1, GOLGA8IP, ZDHHC3, SLC39A6, EIF1, PTPRJ, VPS54, ADAM10, ZFPM2, RRBP1,
LBX1, LYST, GOLGA8J, TENT2, CDC42, LMO2, ARHGEF17, RAB3B, DAB2IP, ROBO1, ANO8, PDZD2, PEX3, MYLIP, IKZF4, FHL3, DOCK5, DNAJB12, PCDH7, TTC28, DENND4B, LONRF3, SDC2, XYLT2, PRKAR1B,
RGS17, SYT1, PRDM15, FAM110C, ELOVL4, SLC25A16, COL27A1, E2F3, MBD2, XPR1, KIF5B, HIVEP1, FCHO2, RASSF3, GPR173, SLC32A1, CD2AP, ITGA6, PTPRK, POFUT4, NSMF, EVI5, UBASH3B, PLPP3, PCDH20,
TMEM255A, ST6GAL2, EDEM1, TMED5, NIPAL1, DACT1, SLC37A3, PEAK1, C5orf24, LDLRAD4, RAD21, PIK3CB, SPHK2, DCC, CSMD3, RNF166, RPS6KA4, TSC1, PPP1R12A, UBE2W, MEF2D, EIF5A2, CELF2, COL19A1, GPR137C,
SIK1, FOXG1, FNDC3B, SLC6A1, TWF1, SATB2, OTUD3, LMTK1, HYCC2, TBX20, HAS2, TFAP2E, SYNDIG1, EBAG9, GRK5, UVRAG, ZBTB40, BSDC1, SLC25A51, ARRDC4, C2CD4C, FASLG, CASD1, MACIR, HOXC12,
PTF1A, GATA6, SLC24A3, LIN54, PALLD, PCDH11Y, PMEPA1, GNS, HDIP1, GALNT7, MAFK, DOCK9, NSG1, GIT2, ZEB2, PDHB, SOCS5, MTHFD2, GOLGA1, RAP1A, CPEB2, PAX3, GLYR1, TOB2, PHTF2,
FAM110B, TENT5A, DPP10, ADAM19, CXCL5, PTPRG, NR4A3, SKOR1, CXXC5, KBTBD8, MTF1, RGL1, DDX3Y, BAZ2B, FRY, NF2, DRGX, ASXL2, JMY, HOXC4, CXXC4, CFL2, PRDM13, YWHAZ, CCNE2,
AURKA, CREB1, GPM6A, INAFM1, SLX4, TAF1, YIPF4, MYLK, ACOX1, BCL11B, PHLPP2, NPTN, SCN8A, CACNA1I, EOMES, PIK3AP1, GOLGA8A, KLF6, SEC31B, PLEKHG3, OSBPL5, SREK1IP1, SH3PXD2A, H3-5, GABRA3,
HOXD10, TMEM200B, DSC2, CHRM5, ITGA8, BSN, RABGAP1L, EXOC5, TMCC1, GOLGA8R, CPEB4, GAP43, GOLGA8O, AC068987.1, GATA2, ASB7, ROBO2, PCMTD1, CHMP7, ARF1, GAA, LPP, GFPT2, TULP4, ADGRB3,
TBC1D8, ARHGEF10, INSL5, SKI, PTEN, SELENOT, DDIT4, IBTK, HAS3, VPS4B, CNNM4, SYNJ1, HOXB8, ARPC2, VWA5B2, RRN3, GRAMD1B, FOSL2, SSBP3, CHRM2, NETO1, GOLGA3, PAFAH1B1, SAR1B, DUSP1,
DNAAF9, NPNT, ADM, SMAD7, SLC2A3, CLK3, LRP1B, MYCBP2, RBFOX2, CDC42EP2, ARHGAP29, ERC2, PWWP2A, LATS2, LRCH1, ITPR1, ADAMTSL3, CCNJL, CCDC186, COL1A2, IQGAP2, WRNIP1, SH3D19, S100A2, MARK1,
IMPA2, SLC4A10, DNAJC27, GDF11, HOXC8, NRF1, SIRPA, ZFC3H1, BRMS1L, CDC27, MINAR1, C2orf69, ADAMTS9, PIAS4, LURAP1L, MIER3, PRKCE, FOXP2, CACNA2D1, NEURL1B, BCL2L11, EN2, MRS2, NKX2-4, H3-3B,
ZDHHC5, ANKRD44, HCN2, IPO5, LRATD1, SERTAD2, TRAF3, SLC9A1, FKBP14, AFF1, SGPP1, ADAMTSL1, CADM2, PIKFYVE, ZC2HC1A, MTDH, PPP1R12C, NHLH2, TRAK2, KLHDC10, FHIP1B, RFX1, AP1AR, OSER1, FNBP4,
IRS2, SEMA3A, DSTYK, ITM2B, TMEM87A, SUN1, GOLGA8M, NSMAF, FNIP2, PCGF3, KLHL3, SLC9A2, ING2, C11orf24, STK39, TMCC3, DOK5, CASK

Score weaker than -0.2, or not scored (526):
ABHD13, ABI2, ABL2, AC010327.2, AC012123.1, ACAN, ACTR3, ADAM23, ADGRA2, ADO, AFF3, AFF4, AGGF1, AGO3, AHCYL1, AIFM1, AIFM2, AKAP10, ALPK3, ALX4, ANGPTL2, ANK3, ANKRD13C, ANO4, AP5M1,
AQP2, ARFGEF1, ARFGEF2, ARID1B, ARID5B, ARK2N, ARL5B, ARPP19, ASTN1, ATG14, ATL3, ATMIN, ATOSA, ATP11A, ATP2A2, ATP2B4, ATP6V1B2, ATP7A, ATRX, ATXN1, ATXN1L, ATXN7, AXL, AZIN1, BACH1,
BAK1, BAZ2A, BCL9, BICRAL, BLOC1S5, BMP2K, BMP7, BMPR1A, BMPR2, C11orf87, C6orf62, C8orf44-SGK3, CACNA1C, CACNA1H, CALM3, CAND1, CASKIN1, CBFA2T3, CCDC71L, CCN3, CCNJ, CCSER2, CCT6A, CDC42BPA, CDH19,
CDK16, CEBPA, CEND1, CENPF, CENPP, CEP350, CERK, CHD9, CHGA, CHSY3, CILK1, CLEC16A, CLGN, CLIP4, CNOT2, CNTN4, COG1, COL5A1, COPS2, CPEB1, CPLX1, CPLX2, CRACD, CREB3L2, CRTAM,
CSMD1, CSRNP3, CTNNBIP1, CTTNBP2, CUL3, DAAM1, DAG1, DBT, DCAF10, DCAF8, DCHS2, DCLK2, DCP1A, DCX, DDI2, DDX3X, DENND4C, DESI1, DIRAS1, DLG5, DLGAP2, DMXL1, DNMT3A, DOCK4, DPP8,
DUSP6, DYRK2, EFR3B, EGR2, EIF5B, ELFN2, ELK4, ELOA, ELOVL6, ENTPD4, ENTPD5, EPB41L4A, EPC2, EPG5, EPHA8, EPS8, ERBIN, ESRRG, EZH2, FAM117B, FAM76B, FAM81A, FARP1, FBN1, FBN2,
FBXL17, FBXO28, FBXO32, FBXO33, FBXO41, FGB, FHIP2A, FKBP1A, FOXN3, FOXP1, FOXP4, FREM2, FRMPD3, FRS2, FRYL, FST, FSTL1, FUBP1, GAN, GAS2L3, GATAD2B, GCLM, GID4, GIGYF2, GLCE,
GLUL, GOLGA7, GOLGA8B, GPATCH8, GPC6, GPR158, GPRC5A, GRAMD4, GREB1L, GRID2, GRIK3, GRM2, GRM7, GXYLT1, HAPLN1, HECW1, HECW2, HEG1, HERC2, HERC3, HHIP, HIPK1, HMGA2, HNF1B, HNRNPA0,
HNRNPU, HOXD11, HSPE1-MOB4, IBSP, IGFBP7, IKZF2, INSIG1, INSYN2A, INSYN2B, ITPRIPL2, JADE2, JARID2, JPH2, KAT7, KCNA1, KCNC4, KCND2, KCNH1, KCNJ3, KCNK10, KCNK3, KCNN3, KDM2A, KIAA1549L, KIF1B,
KIF3B, KLF3, KLHL11, KLHL18, KLHL29, KMT2E, KPNA5, KRT1, LCOR, LIN28A, LRRC1, LRRC20, LRRC4, LRRC8B, LRRFIP2, LUZP1, MAP1B, MAP4K2, MAPK8, MARCHF3, MARCHF8, MAT2B, MBNL3, MBOAT2, MED29,
METAP1, MFHAS1, MGLL, MITF, MLLT10, MMP16, MOB4, MOSMO, MRPS25, MS4A2, MSRB3, MTF2, MYH9, MYO18A, MYO5A, MYT1L, N4BP2, NAA15, NAA50, NACC2, NAV3, NBEAL1, NCKAP5, NCOA1, NCOA3,
NECTIN1, NEDD4L, NEGR1, NEO1, NF1, NFAT5, NFATC2IP, NFIC, NFYB, NIPBL, NKPD1, NLK, NOL4L, NOL7, NOMO1, NOMO2, NOTCH1, NOVA2, NPAS3, NPC1, NRAS, NRG1, NRK, NSD3, NUCKS1,
NUDCD3, NUFIP2, NUTF2, NXPE3, OTUD4, OXSR1, PAIP1, PALM2AKAP2, PANK3, PAPOLA, PARP8, PAWR, PAX5, PAXBP1, PCDH1, PCDH10, PCDH11X, PDCD6IP, PDE3B, PDE8A, PDP2, PDS5A, PDS5B, PDZD8, PGAM1,
PHF3, PHLDA1, PIK3CA, PIP4K2C, PIP5K1C, PITPNA, PITPNC1, PITPNM2, PLD1, PLEKHA6, PLEKHM1, PLXDC2, PNISR, POFUT2, POLK, PPARGC1B, PPIP5K2, PPM1H, PPP1R3D, PPP1R9A, PPP6C, PRDM16, PRKAA2, PRKAB2, PRKAR2B,
PROX1, PRPF40A, PRRC2B, PRSS12, PSMD14, PTPRD, PURG, QKI, QSER1, RAB14, RAB3C, RAB8B, RAD51D, RAG1, RANBP9, RASAL2, RASSF2, RBFOX1, RBL2, RBM27, RBPJ, RBPMS2, REST, RFX3, RFX7,
RIMS2, RNF10, RNF11, RNF150, RNF157, RNF44, RORA, RP1-170O19.20, RP11-1055B8.7, RP11-766F14.2, RP11-770J1.4, RPS6KB1, RUNX1T1, RYR3, S1PR1, SBK1, SBNO1, SCUBE3, SDC3, SDK1, SEL1L3, SEMA6D, SESTD1, SETD1B, SETD5,
SETD7, SFMBT2, SFXN1, SGK3, SIK2, SIM2, SLC12A2, SLC16A10, SLC1A1, SLC24A4, SLC25A36, SLC30A10, SLC30A7, SLC38A2, SLC44A1, SLC45A3, SLC45A4, SLC4A8, SLC7A11, SLC9A7, SMAD6, SMARCA5, SMG1, SMIM14, SMURF1,
SNAI1, SNAP91, SNX13, SNX2, SNX30, SOBP, SOCS6, SORCS3, SORL1, SP1, SP4, SPOCK2, SPTBN4, SRPK2, SSBP2, STAG2, STARD13, STAU2, STRN, STRN3, STX17, STX7, STYX, SYT2, TBC1D12,
TBC1D19, TBC1D30, TBL1XR1, TBX3, TCHP, TENM1, TENT4B, TEX2, TFAP2A, TFDP2, TGFB2, TMEM184B, TMEM50B, TNPO1, TNRC6B, TOP1, TOR1AIP2, TPBGL, TPCN1, TRAM2, TRHDE, TRIM33, TRIM36, TRIO, TRIP12,
TRPC4, TRPM3, TSSK6, TTBK2, TTC14, TTC9, TTLL7, TTPAL, TUB, TWIST1, UBE2G1, UBR1, UNC79, UPF2, USF2, USP31, USP36, USP44, VCL, VPS13B, WDFY3, WDR37, WDR81, WWC1, XKR7,
XRN1, ZBTB10, ZBTB18, ZBTB20, ZBTB34, ZBTB46, ZCCHC2, ZDHHC21, ZDHHC23, ZFHX3, ZFHX4, ZFP91, ZNF148, ZNF385B, ZNF385D, ZNF451, ZNF469, ZNF496, ZNF512B, ZNF521, ZNF532, ZNF597, ZNF652, ZNF654, ZNF804B,
ZNF827
